suppurative periapical periodontitis
Mus musculus, Alliance of Genome Resources disease annotations

Acute or chronic inflammation of tissues surrounding the apical portion of a tooth, associated with the collection of pus, resulting from infection following pulp infection through a carious lesion or as a result of an injury causing pulp necrosis. (Dorland, 27th ed)

Identifier: DOID:2562
Synonyms: apical abscess; apical alveolar abscess; apical alveolar abscesses; Apical Dentoalveolar Abscess; Apical Dentoalveolar Abscesses; Dentoalveolar abscess
Parent terms: is a periapical periodontitis; is a Abscess
Evidence codes: IEA electronic annotation

Associated genes (1):
- Elane (elastase, neutrophil expressed): marker via orthology, IEA based on Elane (Rno)
